Prostate cancer (gene x gene interaction)
Homo sapiens, Harmonizome dataset GWAS Catalog SNP-Phenotype Associations

Link: https://www.ebi.ac.uk/gwas/search?query=Prostate cancer (gene x gene interaction)
Set type: phenotype
Association: gene-phenotype associations by manual GWAS curation
Measurement: genetic association by data aggregation from genome-wide association and other genetic association studies

Genes (22):
- CEP152 (centrosomal protein 152)
- UPF2 (UPF2 regulator of nonsense mediated mRNA decay)
- LOC102723866
- RNASE9 (ribonuclease A family member 9 (inactive))
- DNAH12 (dynein axonemal heavy chain 12)
- BAIAP2L1 (BAR/IMD domain containing adaptor protein 2 like 1)
- EVC (EvC ciliary complex subunit 1)
- TSEN2 (tRNA splicing endonuclease subunit 2)
- ANK2 (ankyrin 2)
- TNRC6B (trinucleotide repeat containing adaptor 6B)
- ZNF280B (zinc finger protein 280B)
- ANXA13 (annexin A13)
- TNC (tenascin C)
- LOC101927619
- CCDC178 (coiled-coil domain containing 178)
- ACOXL (acyl-CoA oxidase like)
- TMTC2 (transmembrane O-mannosyltransferase targeting cadherins 2)
- LOC101928174
- ABLIM1 (actin binding LIM protein 1)
- EPHA10 (EPH receptor A10)
- SPATA16 (spermatogenesis associated 16)
- KIF13A (kinesin family member 13A)
